Organism: Caenorhabditis elegans
Source: WormEnrichr library Anatomic Associations WormBase 2018
Set type: genes associated with an anatomical structure

Genes (99):
- let-805 (Fibronectin type-III domain-containing protein;SHOCT domain-containing protein)
- flp-22 (SPSAKWMRF-amide 3)
- ser-2 (G-protein coupled receptors family 1 profile domain-containing protein;Tyramine receptor Ser-2)
- ida-1 (Receptor-type tyrosine-protein phosphatase-like ida-1)
- ocr-2 (Ion transport domain-containing protein)
- erm-1 (Moesin/ezrin/radixin homolog 1)
- egl-17 (uncharacterized protein)
- mek-1 (Dual specificity mitogen-activated protein kinase kinase mek-1)
- nhr-69 (Nuclear hormone receptor family member nhr-69)
- gem-4 (Nicotinic receptor-associated protein 1)
- ags-3 (Activator of G protein signaling;TPR_REGION domain-containing protein;Tetratricopeptide repeat protein 28)
- plc-3 (1-phosphatidylinositol 4,5-bisphosphate phosphodiesterase gamma plc-3)
- itr-1 (Inositol 1,4,5-trisphosphate receptor itr-1)
- flp-11 (SPLDEEDFAPESPLQ-amide)
- nex-1 (Annexin)
- fos-1 (Transcription factor fos-1)
- ptc-3 (Protein patched homolog 3)
- tdc-1 (Tyrosine decarboxylase)
- ephx-1 (SH2 domain-containing protein)
- ect-2 (Protein ECT2)
- sqv-4 (UDP-glucose 6-dehydrogenase)
- ten-1 (EGF-like domain-containing protein;Teneurin-1;Tox-GHH domain-containing protein)
- eps-8 (SAM domain-containing protein;SH3 domain-containing protein)
- pix-1 (SH3 domain-containing protein)
- nas-21 (Zinc metalloproteinase-like protein nas-21)
- let-23 (Receptor tyrosine-protein kinase let-23;receptor protein-tyrosine kinase)
- smo-1 (Small ubiquitin-related modifier)
- zfp-2 (Zinc finger protein zfp-2)
- csb-1 (DNA repair and recombination protein RAD54-like)
- let-413 (PDZ domain-containing protein;Protein Scribble homolog let-413)
- hid-1 (Protein HID1)
- inx-11 (Innexin;Innexin-11)
- nhx-3 (putative Na(+)/H(+) antiporter nhx-3)
- him-4 (EGF-like domain-containing protein;Ig-like domain-containing protein)
- sek-1 (Dual specificity mitogen-activated protein kinase kinase sek-1)
- kcc-2 (K+/Cl-Cotransporter)
- egl-4 (cGMP-dependent protein kinase;cGMP-dependent protein kinase egl-4)
- nud-1 (Nuclear migration protein nudC)
- cog-1 (Homeobox domain-containing protein)
- octr-1 (G-protein coupled receptors family 1 profile domain-containing protein)
- ser-1 (G-protein coupled receptors family 1 profile domain-containing protein)
- lin-26 (Transcription factor lin-26)
- dock-11 (DOCKER domain-containing protein;PH domain-containing protein)
- exc-9 (Cysteine-rich protein 1)
- lgc-55 (Ligand-Gated ion Channel)
- pat-3 (Integrin beta pat-3)
- sca-1 (Calcium-transporting ATPase)
- bro-1 (Core-binding factor subunit beta homolog bro-1)
- sur-5 (Acetoacetyl-CoA synthetase)
- tln-1 (FERM domain-containing protein;I/LWEQ domain-containing protein;Talin central domain-containing protein)
- hsp-43 (SHSP domain-containing protein)
- ceh-63 (Homeobox protein ceh-63)
- Y18D10A.23 (Amino acid transporter transmembrane domain-containing protein)
- egl-26 (Egg-laying defective protein 26)
- lim-6 (LIM/homeobox protein lim-6)
- ifb-1 (Intermediate filament protein ifb-1)
- ocr-4 (Ion transport domain-containing protein)
- snt-1 (C2 domain-containing protein;Synaptotagmin-1)
- unc-73 (CRAL-TRIO domain-containing protein;DH domain-containing protein;Rho guanine nucleotide exchange factor 26;Triple functional domain protein)
- exc-5 (DH domain-containing protein)
- unc-31 (Calcium-dependent secretion activator)
- cdh-3 (Cadherin-3)
- egl-13 (HMG box domain-containing protein;Transcription factor egl-13)
- cdk-4 (Cyclin-dependent kinase 4 homolog)
- tag-77 (FYVE, RhoGEF and PH domain-containing protein tag-77)
- gly-2 (Alpha-1,6-mannosylglycoprotein 6-beta-N-acetylglucosaminyltransferase)
- pnc-1 (nicotinamidase)
- nlp-7 (Neuropeptide-like protein 7)
- smf-1 (NRAMP-like transporter smf-1)
- nas-22 (Zinc metalloproteinase nas-22)
- nck-1 (NCK (Non-Catalytic region of tyrosine Kinase) adaptor protein family)
- unc-64 (Syntaxin-1A homolog)
- unc-11 (Phosphatidylinositol-binding clathrin assembly protein unc-11)
- kal-1 (WAP-type 'four-disulfide core)
- nas-5 (Zinc metalloproteinase nas-5)
- nhr-40 (Nuclear hormone receptor family member nhr-40)
- lis-1 (Lissencephaly-1 homolog)
- sqv-1 (UDP-glucuronate decarboxylase)
- lin-11 (Protein lin-11)
- nhr-60 (Nuclear hormone receptor family member nhr-60)
- dcar-1 (G-protein coupled receptors family 1 profile domain-containing protein)
- mua-6 (Intermediate filament protein ifa-2)
- egl-38 (Paired box protein 5 homolog)
- ced-5 (Dedicator of cytokinesis protein 1)
- vab-23 (C4H2-type domain-containing protein)
- lev-8 (AcetylCholine Receptor)
- Y45F10C.2 (UPF0375 protein Y45F10C.2)
- nhr-67 (Nuclear hormone receptor family member nhr-67)
- tag-52 (Putative protein tag-52)
- dhs-21 (L-xylulose reductase)
- stim-1 (Stromal interaction molecule 1)
- aff-1 (Cell fusion protein aff-1)
- pes-8 (Patterned Expression Site)
- ldb-1 (LIM domain-binding protein 1;LIM interaction domain-containing protein)
- ina-1 (Integrin alpha ina-1)
- rrc-1 (GTPase-activating protein rrc-1)
- apl-1 (Amyloid-beta-like protein)
- cht-3 (Chitinase-like protein C25A8.4)
- cgef-1 (DH domain-containing protein)

Set: uterine epithelial cell(WBbt:0008435)
